Organism: Homo sapiens
Source: Enrichr library Rummagene kinases
Set type: gene sets mined from supplementary tables of open-access papers
Resource: https://rummagene.com/

Genes (193):
FBXL7, EFNB3, BUB1, MTMR7, USP42, RRM2, RANBP2, ZFYVE1, MICA, COTL1, BSN, CYFIP2, SH3PXD2B, PIP4P1, CDR2L, HADHB, RCE1, GALNT9, C1QL4, SHISAL2A, SCPEP1, ALX3, MRPS18B, BLVRA, TFAP2A,
CDK2, SPTBN4, MICB, SOX1, FDPS, FRMD8, ADAT2, TFCP2L1, AKTIP, ACBD5, TSN, DIP2C, KCNG3, ARSG, EEF1D, CEP135, MAK16, ALPI, BAG6, PIK3R2, SCAF11, OTOP3, MSX1, STAT1, STAU1,
ZDHHC5, CPXM2, MYBPC2, DCAF10, KLF2, GON4L, NQO2, AURKAIP1, ANAPC2, SHOX2, EBF3, FGGY, GNA11, CEP112, MYL12B, CAND2, PPP1R13L, MRC2, ANKDD1A, ZNF324B, NCOA4, LPGAT1, EPHB4, MRPL58, PIP5K1C,
PRPF40B, PITX3, ATP6V1F, SOCS4, TTL, PRDM16, DDX23, RXRA, CARD14, HNRNPK, COG3, FBLL1, PGM2L1, ABCB10, SPTY2D1, RNF212, MED27, FBXL16, HYCC1, AMPD2, PARPBP, FKBPL, YY1AP1, HOXB7, COQ8B,
TXNRD1, LOXHD1, MORN1, KIF3A, DMXL1, BAHCC1, SLC27A3, ACTRT2, FYN, GSG1L, PAX5, NUP153, TRIM26, NAA20, SLC5A10, FAM221A, METTL27, MYL12A, GABRG3, LBR, CBFA2T3, TMEM132E, NPY, RALGAPB, PRLHR,
GFOD1, ZBTB22, ALPG, DISP3, FAM151B, MYO9B, MRGPRF, GSTZ1, PHF12, MEN1, FAM174C, YKT6, QTGAL, ALPP, SIN3A, UBAC2, WFIKKN2, KCTD8, PDCD6, ANTKMT, ZNF324, MYT1L, ZNF786, SEC61A1, CD38,
CDK1, DIXDC1, ARB2A, DMRT3, PTPRF, PCDHGA2, NUP37, ADGRL4, PSMB9, GDNF, ANAPC1, CRABP2, TMEM50B, FOXO1, ZNF445, KBTBD7, NDUFAF4, PPARGC1B, DNAJB14, FRMD8P1, RBMXL2, PSMD13, PGBD5, SHROOM3, NEIL2,
GRB2, COL9A3, BUB1B, IL1RAP, RGMA, IGF2R, PEA15, PPP6R1, TUFM, FBXO30, EDAR, ADAM12, KCTD1, SPATA20, SKA2, KANK2, GRK6, GCC1

Set: PMC9304422-41698 2022 295 MOESM3 ESM.xlsx-DM naiveCD8Tcells-Genes DMPK
Study: PMC9304422
